# positive regulation of calcium ion import

Organism: Sus scrofa
Source: Gene Ontology annotations
Aspect: biological process
Evidence codes: IEA electronic annotation

Any process that increases the rate, frequency, or extent of the directed movement of calcium ions into a cell or organelle.

Genes annotated directly: involved in, IEA (5):
- GCG (glucagon)
- PDGFRB (platelet derived growth factor receptor beta)
- CCL2 (chemokine (C-C motif) ligand 2)
- CXCL12 (C-X-C motif chemokine ligand 12)
- PDGFB (platelet derived growth factor subunit B)

Further genes annotated to more specific terms (2):
- GRM6 (glutamate metabotropic receptor 6)
- MS4A1 (membrane spanning 4-domains A1)

Identifier: GO:0090280
Parent terms: is a positive regulation of calcium ion transport; is a regulation of calcium ion import
Regulates: positively regulates calcium ion import
Child terms with annotated genes: positive regulation of calcium ion import across plasma membrane (2)
